Organism: Homo sapiens
Source: Enrichr library ARCHS4 Cell-lines
Set type: genes most highly and specifically expressed in a cell line or tissue across uniformly processed public RNA-seq samples
Resource: http://amp.pharm.mssm.edu/archs4

Genes (2391):
PDCD5P2, ARPC3P1, TIMP3, TAS2R9, BIRC2, H4C14, PEX6, ACRV1, CFAP46, CAMK1D, SCN5A, PIMREG, SERPINE3, HSPA8P18, UGCG, FAM133A, PTPRG, MLEC, EHF, DYNC2I2, NOTCH2NLA, S100A2, DPY19L1P2, HMGB3P9, CXCL8,
ZCCHC24, ENSAP3, C11orf16, NOCT, EIF4A1P10, ERCC6L2, SLC22A4, TACSTD2, H4C1, HLA-DRA, TENT5C, LYPD6, ADGRF5P1, PGA3, TGM2, PRTG, NCF2, ACSL5, NCS1, PIPSL, AURKA, SEMA6B, NPY4R, LOXL4, CD40,
ZBTB44, AP1M2, PLCG2, PRSS51, RNFT1P3, FLII, EDIL3, ATP10A, FPR1, BROX, HMGB1P11, TJP2, HTATSF1P2, FAM111B, CILK1, FGFR1, ZNF709, EGFR, RBPJ, FRMD5, UBE2NL, HERC5, HRNR, APPL1, AMIGO1,
VSIG2, NOTCH2, TINAGL1, GRM5, TRBV5-4, MTCO1P12, PARP4, HERC6, PARP4P2, TRHR, CNTNAP3P1, PRIM2, QRICH2, HNRNPA1P34, LPAR1, LRRC37A15P, ZNF502, TTC29, ANKRD1, ODF4, ZNF724, KHDC1, RPL7AP8, CAV3, ITIH4,
RB1, MARCHF3, TFF1, PPP1R3F, TBC1D2, CYBRD1, EHD1, NT5E, NEDD4L, HLA-J, RPL7P17, CCBE1, BCAR3, ITGB2, EIF5AL1, EGF, CCN2, CENPE, PSG10P, ELFN2, CYP26C1, HKDC1, MPPE1P1, H1-4, NOG,
PLB1, INPP4B, SMARCE1P3, IGDCC4, CDCP1, PDE12, ADAMTSL1, KRT8P18, RFPL4AL1, PGAM1P1, LRRC20, MMP21, CCNB1, H3C14, RAP1GDS1, TSPAN4, MTRNR2L13, DUSP10, NOTCH1, GAS2L3, OPALIN, MYADM, RPL7L1P11, PAICSP1, GPRIN2,
H2AC6, HAUS6P3, UBA6, TWSG1, KRT8P14, KPNB1, ATP10D, ANXA6, NUDCD1, SIX1, TREH, LCT, CCDC3, KCNN4, OSBPL3, CRACR2A, TPX2, TAPBP, ABLIM3, RIC8A, RPL12P38, SUGT1, CD8A, MPRIP, MYL9,
LAMB3, TEX30, PCDHB11, KRT85, DNAJC25-GNG10, PHLDA1, MAP10, SLCO1B7, IL7R, MSANTD3, EBI3, TMEM14B, PSORS1C1, WWP1P1, ADAM30, DOCK9, EEF1A1P9, DENND10P1, KIF15, MILR1, SNCAIP, KIF5B, AZIN2, ODAD2P1, IGFBPL1,
IFIT1, RPL12P31, NLRC5, TMEM158, BOK, ANKRD30BL, HRAS, AJUBA, NUAK1, CHSY3, MTRNR2L10, MTRNR2L3, XPO5, TMEM92, CST1, QRFP, MET, KISS1, PRXL2C, LFNG, STIP1P3, PTPRJ, NDC80, ASB17, C1QTNF9B,
CYCSP39, PRICKLE1, GGT5, KRT18P52, VN1R11P, SNAPC1, GLRB, RPSAP14, KRT19P1, EIF5A2P1, ZMYM1, RPS10-NUDT3, GPR176, SCARF2, PLP2, LRRN4, S100A3, TDP1, IGKV1OR1-1, S1PR5, MFSD2B, ACSM4, MCUB, COL5A1, BMS1P9,
RPL23AP48, ZNF20, HVCN1, EXOC2, RRBP1, SEH1L, WNT9A, UHMK1, XAGE1A, WNT5B, DAW1, LNPEP, HEATR9, AHNAK, CNN2P12, ZBED6, ZC3HAV1L, MTCH1, HSD17B11, NMNAT2, RPL7AP4, TRBV6-5, MCTP1, WDR62, TANC2,
RPL7AP6, RFTN1, BRCA2, NAV3, HSPA8P16, EVC, MTRF1LP1, STARD8, SAMHD1, HLA-A, GRK6P1, MRPS10, GBP1, MCCD1, ALG1L5P, EIF1AXP1, CUTA, RRP36, ANK2, OR7E100P, TGFB2, BMP2K, LIX1L, CHST7, PROSER2,
C4BPB, IGFBP1, NPM1P23, RTL8B, MEIS3P1, SETP4, CEP55, RBPJL, TRIM8, TUBB4B, RGMB, ODAD2, ARHGAP45, OR2B7P, MDGA1, HMGN2, E2F6P1, SUMO1P3, PSG1, ALK, TMCC3, PRSS3, ATP8B1, SMAD5, INHBA,
OXTR, PHB1P3, TACC1, GCNT2, GAPDHP64, PADI1, WDR1, SNRPGP2, TUBB, RPS18P13, PPARD, DCLK2, TSPAN2, EEF1A1P27, MSNP1, SRMP2, CLDN4, CCNA2, GABRR2, NIBAN2, CT62, HNRNPKP4, DCBLD2, OR7E13P, SPTAN1,
PHKG1, FDPSP7, RFPL4A, SLC35F2, HLA-DRB3, UBE2CP3, PPIAP16, TEX14, LATS2, PFN1P3, NPM1P21, TAS2R13, EEF1B2P6, CALB2, PKD1L1, KRT8P36, ZNF395, BZW1P1, SPTBN5, RPL7P19, TRPC3, SH2B3, RPS10P16, EMP1, CENPF,
NFKBIE, SLC35F3, MYEOV, NUTM2A, CSE1L, PLEKHB2, SLC22A14, TREX2, MAP6D1, COX4I1P1, CDK15, GARIN4, ATP8A2P2, TPM4, DDAH1, ZNF878, FOSL1, ZCCHC18, H3-7, OR2W6P, CEMIP, MICB, PSME2P2, ENPP7P2, SYNE2,
FAT4, TUBB2BP1, TMEM74, VDAC1P12, PID1, NEK11, CMTM7, GAPDHP33, GNRHR2P1, PPP2R5D, ECT2, PAK1IP1, HPCAL1, SMCO2, ZNF185, RPL39P5, LMNB2, ITGB1, BUD13P1, MICOS10P3, LASP1, UBE2NP1, GMFB, FRMPD4, FAM204CP,
SLAIN1, BACE1, PRDM5, MYL12BP1, GOLGA2P2Y, ASB2, IFI27L2, SNX25P1, OR52W1, HHIP, STK24P1, SERINC2, CEP170P1, CPSF2, STK38, PSAPL1, GFPT2, PAPSS2, IL1RAPL1, TNFRSF21, TPTE2P5, TRBV12-5, EIF4G1, DNAH5, MECOM,
SERPINE1, IFIT3, CALHM2, OR55B1P, SGMS2, EVI2B, HSPA6, STAMBPL1, UBTD1, NDST1, MEIS3P2, RPL29P23, MUSK, CDC20, BMS1P7, RPL12P15, MTRNR2L11, AZIN1, H2AC17, NOP56P3, CENPO, MYLKP1, OR2A1, IRS1, SLC43A3,
ANKRD29, HLA-G, ARHGDIB, KRT8P47, LY75, SLC7A5, BNIP3P3, LDHAP2, F2RL1, ARTN, CALM2P1, REP15, NUP58, KATNAL1, WNK3, TACR1, ADAMTS17, TAS1R3, SSR3, GNAI2P2, UBASH3B, TUBBP6, FADS3, FHOD3, PSG9,
PGAM1P10, SLC39A10, H3P4, HHAT, TUBBP2, CLIC5, OLFML2A, ATOH8, KLHL29, CCDC169-SOHLH2, FAT1, CACNG7, GBP3, PSMD2, SLC39A8, HMGB1P13, ERFE, HSP90AB1, RPL31P47, SETP2, FOSL2, RASD2, ATP5F1AP2, COL8A1, EEF1GP5,
CCT5P1, KRT7, CARD11, ILK, BRPF3, PTK6, NECTIN3, CDR1, HCG4P7, PCDHGA4, NOP56P1, GSTT2, RIN3, PLEKHA7, TMSB15B, MTRNR2L6, DLGAP5, AFAP1L1, NSD2, RPS18, POMK, VWA2, FRYL, ANOS1, CBR3,
MGAM, CD300LG, GCNT2P1, ANXA2P1, ANKRD30BP2, TNFSF12, KRTAP2-3, ZIM3, SETP9, SLC46A2, TOMM20L, FCGR1BP, MGLL, IL11, GADD45B, GYS2, SHC3, LPXN, PTTG1IP, FBP1, CSNK2A3, SLC45A2, ABCA1, ADPRHL1, UHRF1,
RPL21P121, SPA17, GLI2, MYBL1, HS3ST3B1, CSPG4, EIF2S2P2, NTNG2, SRPX, EMP3, PPIAP22, SEMA7A, CD22, TRIM6-TRIM34, COL4A1, LDHAP7, ADGRF5, FOXF2, RPL7P38, SACK1D, H4C11, H1-6, STS, TRIM61, CDC42EP3,
CCNJL, IRAK3, GSTT2B, POFUT1, CMKLR1, NKX6-1, PPIAP3, COL12A1, DOCK5, KLHL4, MMP1, SLC16A3, TAS2R8, EVI2A, HFE, TPMTP1, GYG1P3, GAL3ST3, ANGPTL2, DUSP23, WASHC4, ANKRD33B, ACTG1, SUPT16HP1, LDLRAD3,
PMS2P9, CYP2U1, ZNF702P, EHD2, TSPAN5, HCG4B, TRAM2, TBC1D1, DIAPH3, NUDT19P4, MTRNR2L8, SUSD5, FAM111A, PDGFC, GRM2, ANLN, GLTP, GNRH2, HYI, SLC30A7, CEP97, NBPF7P, RPH3AL, EPG5, FMOD,
ACTR3BP4, CD163L1, MIS18BP1, ETS1, ARHGEF26, TFAP2E, RHOBTB3, CAVIN3, FRMD6, PKN1, F2RL2, NHLRC2, MYO1C, PLAAT4, SNX19P3, FAM171A1, MRPS31P2, VN1R13P, PCNX4, PCNPP5, E2F1, FGF1, MIA-RAB4B, PSG8, YBX1P7,
MAP3K14, TXNDC5, THAP12P7, EFHD1, SLC25A24, CLGN, UBE2C, ANO2, CEACAMP10, ZBTB45P2, KIF27, KCTD20, SLC28A3, SLC22A3, ARHGAP29, DBH, NOL7, CDK6, H4C15, SETP22, CNPY3, ZNF439, MPHOSPH9, MBOAT7, GFAP,
GCM2, TAX1BP3, SRPK1, PSG5, NPM1P22, ULBP2, EDNRB, SLC26A7, EEF1A1P17, PRSS23, NFE2L3, ZBTB38, HLA-V, H3C10, ATP13A3, LAMC2, PALS1, KRT8P29, PMCH, ECM1P2, RAB15, POLR1G, ZNF962P, TUBB6, TRAPPC4,
VIPR1, UBE2F-SCLY, EIF4A1P4, B3GALNT2, PTCHD3P1, CATSPERT, C1QTNF2, PRICKLE2, CLIP4, PPME1, LIMCH1, DLK2, PPP1R14BP3, BLTP2, LBP, TLR4, THSD7B, ATP6V0A4, CCHCR1, ZNF141, ZSCAN18, DTX2P1, ALDH16A1, RPS4XP22, PPEF2,
TFCP2L1, THBS1, PHB1P15, AFAP1, NT5C3AP1, MTMR6, CHRNB1, NKX3-2, EVI5L, TOPORSLP, TMEM265, LMNA, CEP295NL, UNC93B3, DHX40P1, KLF12, CTSO, PCDHGB1, ACTL7B, CSF1, LIMS2, GOLGA2P4, RPL5P12, RPL7P21, PTPN22,
COL13A1, RARRES2, TMPO, CGB3, KIF20A, RHEB, GNB4, GPSM3, ERLIN1, HAND1, WRNIP1, FOSL1P1, PI16, TMEM38A, ABT1P1, TIMP4, ARHGAP10, RAB32, NUDT15, UCN, IGFBP7, HIPK4, TRBV13, CLEC5A, CIMAP1A,
CD44, ARHGEF12, SLC25A20P1, ADGRF1, CYS1, SETP12, MYO5BP2, PRKAR2A, TENM3, KRT18P39, IFIT1B, MRPS36P1, CATSPER1, ENO1P4, CST6, CSF2RA, TAS2R7, RAC1P7, SAA2-SAA4, ALPK2, PDE1C, ANKRD30B, BUB1, GOLGA8UP, ARMC12,
CACNA2D1, VOPP1, NLRP3, SPTBN1, ARSJ, SERTAD2, P2RX5, ZNF727, KIAA0586, NBPF8, ZNF850, CDH11, H2AC21, TGFB1I1, TXNIP, LOC102723475, ADRA1B, PORCN, IGKV1OR-2, PSG6, ZNF462, RAB44, HLA-B, TENT5B, GALNT18,
TPM3P1, EIF2AK4, NEMP2, OR7E55P, ZNF626, NRROS, SLC31A2, H2BC12L, MAMLD1, PDZD8, DKK1, IL6ST, PSMB9, AVEN, HSP90AB6P, HLA-DRB5, SLC7A4, BNIP3P8, UBE2CP4, FAM53A, PRDX2P3, XAGE1B, ASS1P12, NT5DC3, MUC4,
CNTF, PSPHP1, SCG2, TMEM200B, SLC25A14P1, PPIAL4E, MYL1, SMURF2P1, METTL15P1, RPL7P22, MATN4, ALG1L7P, POLR1A, ABCG4, TTC12, SORCS2, NAMPTP1, SERTAD4, NWD2, HMGB1P21, GSDME, LARP1P1, STYK1, FUCA1P1, NPM1P19,
URM1, TRBC2, DGKZP1, NSUN7, OSR1, SLF2, MSRB3, DACT2, KRABD1, ABHD17AP3, ELK3, GNG12, ROBO4, PNMA2, UNC13D, LY96, H2BP2, OR2AE1, PAOX, PDLIM4, PLAC8, NKX6-2, NPM1P40, BTNL2, CUBN,
NPM1P12, CDKL2, H1-2, RIMS2, DGKI, CDA, HSP90AB3P, CCDC190, DPF3, TGFA, WDR38, KCNK12, TGIF2P1, NOL6, NUDT3, TPM3P4, PKNOX2, LILRB3, MCUR1, SET, H2BC11, HSPA8P11, ZNF311, PHACTR2P1, URB1,
ACOT4, TRAF1, MYOF, ATP5PBP5, NGFR, MOK, GALNT3, SIX2, THAP12P8, CAPN11, SLC9C1, RPL7AP60, ITCH, NUDT16L2P, SLC39A13, P3H2, SLC7A5P2, SLC25A1P5, MTRNR2L12, CDKL4, H3C15, WDR46, GKN2, VEGFC, CLIC3,
H2BP1, CLIC1, NCAPGP2, BANK1, RGS10, KRT8P46, GTF2IRD1P1, PDZD2, GFOD1, LYZL6, SNPH, KRT33B, BIN1, RGS20, SYPL2, ATP5F1EP2, NAP1L4P3, CNTN2, MT1E, HEG1, TSPAN8, GPAT3, THAP5P1, RASD1, STK10,
ARHGAP31, NAP1L4P1, TMEM71, PRNP, FGF5, PPIAP9, DDX60L, LYPD6B, LAYN, ARHGAP23P1, CYP24A1, BLOC1S5-TXNDC5, CDC42EP2, RNF7P1, ZFYVE28, POU2F2, ME3, ACTN1, GAS6, CRISPLD2, OR10J6P, TOR1AIP2, CD74, TAF8, PTENP1,
STAT4, H3C3, ADGRE5, NCAPG, BNIP3P22, IGBP1P4, TLN1, CYGB, ADAM8, BNIP3P38, PHB1P20, BTF3P13, ZNF584, ZNF209P, TIMP2, NPAT, LGALS12, VCAM1, ARF4, CHST15, BMPER, BTLA, SDK1, ARHGAP22, SDC4,
ENC1, TUFT1, SLC38A4, CLDN24, IFIT2, BRI3BPP1, INSYN2B, EDAR, SLC26A4, CLIC6, BIRC3, FZD7, RBM22P4, RPS5P2, HACD1, ZNF451, SGO2, WT1, NNMT, PYY2, KCNV2, RND3, RALGAPA1P1, GPAT2, NIPA2P1,
RASL11A, LDHAP5, RNF138P1, FEZF1, IFI27, TLR7, H3C12, SERPINB9, GPR75-ASB3, PTDSS1, ADAMTS16, OR9A4, AGPAT1, PRDM8, ARMCX2, TLR2, ARHGAP18, MESP1, PDLIM1P4, TRPC7, ZNF355P, OVCH2, OR2A42, DR1, LTV1P1,
FPR2, SAMD11P1, WBP1LP2, DCLK1, POLH, RPL12P20, NUF2, MPP4, CBL, UTP20, RHOQP1, CYP1A1, MAP7D3, PODXL, TUBBP1, APLF, NIN, RNF225, AOX1, RPS7P14, CPA4, SRF, GNG11, BATF3, KCNS1,
PRR5L, FCGR1A, PYGL, PRRC2A, RPL26P9, SP140, ADH1C, HLA-DMB, TRIM60P18, PRSS37, H4C2, DRGX, CAVIN1, RPSAP11, HSD11B1, SPRY2, BZW1P2, ENTR1P1, REPS2, CSF1R, ARHGAP42, MYLK, VIM, CYP1B1, COL17A1,
ACTBP9, PRKAG2, ULK4P1, RAB11FIP5, MARK2P9, TRBV12-4, ENOX1, HSPA8P9, TAS2R3, DCAF13P3, PLGLB2, PSMB8, NRG1, GPX3, TICAM2, FAM222A, PHF7, MDFI, XPOTP1, ATP2B1, ZNF625, MAPK6P3, EEF1A1P11, MSLN, TNFSF18,
H2BC15, RAB38, KCNQ5, EXT1, ERBIN, CDH4, GSTM1, COL20A1, DDX60, RBM24, OR10Y1P, EEF1A1P8, CFP, TECTA, ADAMTS9, EFNA5, FLNC, GALC, EEF1A1P22, PPP1R26P1, TMEM255B, PTPN2P2, ATL3, WWC3, A4GALT,
TNFSF12-TNFSF13, PLBD1, SLC17A9, GJB2, FDPSP8, SRGN, G0S2, BZW1, GPR39, MTCO2P16, OR2A20P, LHX3, GNA15, EEF1A1P24, CTSE, PLEKHG7, RPS10, NHS, MFSD2A, PTH1R, PRKCA, CDKAL1, ANXA10, PGM2, NAP1L1,
GPS2P1, EIF2S2P4, NEURL1B, CALHM3, HSPA8P7, MRPL48P1, KIF14, MFSD1P1, GVINP1, JSRP1, TP53, IRS2, PTPRM, CTNNA1, RPS16P9, ABCA11P, COMMD1, SLC8B1, FCGR1CP, OR5K2, ETF1P1, SLC34A3, FOXR1, DYNLT4, ANXA3,
FAM171B, FJX1, RCC2P7, TRIO, ST3GAL4, BMS1P15, EXOSC3P1, ZNFX1, RELL1, C2CD4D, RIGI, ADAMTS12, MSH4, PARVA, ULBP3, H2BP6, AFG2A, HOXD3, MYH3, ECHDC3, SEC63P1, MTRNR2L5, EFCAB8, PHB1P4, MBP,
EIF4A2P3, GLRX3P2, SDR42E1, KRT18P57, CELF2, RAI14, CIMIP2A, H2AC14, GRAMD2A, LHFPL6, PEA15, SNRPFP1, CT83, FANCD2P2, PRKCE, GEM, VSTM1, ZNF347, HTR7, ZNF528, DPYD, LSMEM2, RPL30P11, ARSI, H2BC1,
HMGB1P10, ESRRAP1, PRDX3P2, ARHGAP42P2, IL24, GALNT5, SLC15A3, IPO5, TRIM16L, SMCHD1, SNAP91, EEF1A1P1, UBE4A, EIF4BP7, SLC2A1, SAMD4A, CD83, AGTPBP1, CCDC50, TCEA3, TCEA1P3, PNPT1P1, TGFBR1, TMA16P1, ANKRD26P4,
H2AC15, PBX3, BNIP3P16, CDC42EP3P1, URGCP-MRPS24, CD82, BAG2, CXCL1, ADRB2, SLC66A1LP, POM121L14P, ZNF662, SPDYE22P, WDR36, RPL21P106, C1QTNF5, CYP20A1, EIF4A1P2, CT45A11P, TOX, KRT86, SRGAP2B, DBNDD2, ENDOD1, RPL23AP68,
CALCR, HNRNPA1P33, PRSS2, ESAM, IFI44, RASSF10, CDH20, AKR1B1P1, DNAJB6, SLCO1B3, PDZPH1P, FGF14, CACYBPP1, HTRA1, ZPLD1, H2AC1, FAM78B, LGALS1, IGHV3-15, PTPN21, PTK7, OTUB2, OSBPL10, ZPR1, APLN,
HSD3BP5, SLC29A1, SPRED1, KLF17, MOB1A, DNAJC15, H2AC11, RPL7L1, CMKLR2, SLC9A7, MEI4, TRBV7-9, ZNF699, HSPA9P1, IL31RA, LPAR4, SERTAD1, ABL2, NBPF25P, MAP1LC3C, PLPP4, OR7E7P, EIF6, OGFRL1, PPP6R3,
ACTBL2, FLNB, KIF18A, GPR156, TLN2, CIT, MICU2, MLPH, CHRDL1, TMEM160, S100A4, KIFC3, PSMC1P1, CYP26B1, CLDN23, TEAD1, RPL7AP58, ITGBL1, PLEC, IGHV3-36, SUN3, CNTN1, RIN1, TRIM36, TSHR,
SNRPEP6, KHDC3L, TAP1, HSPA8P4, GAPDHP55, AKAP11, STARD13, HAS2, BCL2L1, HTRA3, EEF1A1P2, CCDC80, OR9A1P, PDCD1LG2, ZNF807P, RPL31P12, LTF, MT1A, MAP6, SETP3, H2BC12, OR7E19P, SMC2, RPSAP74, BLID,
LRRC61, KLHL11, GPSM2, ARMC6, GALNT10, SPIRE1, AKR1E2, CLPSL2, CCN1, NAV2, EFEMP1, TSPOAP1, GPR25, SCOCP1, CCDC85C, MMP8, RPL35P1, CHRNA10, EGR4, QSOX1, PITPNM3, MRPL50P2, CRLF2, RGS7, H4C8,
EIF4G2, ADAM1B, MYLK2, UAP1, STK17B, SMURF2, RPL10AP2, DBF4P1, RAB34, H2BC14, CTAGE11P, KCNQ3, HYDIN, EEF1A1P10, AFAP1L2, ATP8A2, NXPE1, L1CAM, H2BC5, CD274, CENPI, ADORA2B, CRIM1, IKBKE, FMNL3,
H3C13, EIF4A1P5, COL7A1, GPRC5A, CAVIN2, SLC10A1, KRT8P11, LOXL2, DDX50P2, PLAU, FOXQ1, FLG2, CFL1, FAM91A3P, DST, GRAMD4P7, NAGS, XPO4, H2BC6, MELTF, IGHV3-13, ENPP4, DUSP6, TXK, IFI16,
CTAGE1, SH3TC2, SNX19, GNAO1, HMGA1P1, GNAI2, CHST11, RPL36A-HNRNPH2, ZBTB12BP, CDC42EP5, RGS4, MANSC4, CALM2, RAP2A, TRAC, TPM3P6, TTC36, STK32C, HLA-DRB4, KTN1, PCDHGB2, DEK, PTX3, LIN7C, WDFY3,
ARC, IQCB2P, LHFPL3, H2AC3P, HNRNPCL1, IGFBP3, KCTD14, CCDC85B, MEA1, STAC, PARP4P1, ACP4, CTSF, FAM86LP, FZD2, KRT18P28, CBX1P1, NRP1, PSD3, OR2W4P, NIBAN1, KRT18P40, TFPI2, SPAG1, RPS18P12,
IL17RD, LRR1, NCAPD2, BMP4, FCMR, MXRA7, NINJ2, C1GALT1P3, VN2R1P, NDUFB4P11, BEND7, EEF1A1P4, RPL7L1P5, NAMPT, CAB39L, MRPL35P4, CHMP3, CDC37P1, HS3ST5, FSTL1, PLEK2, MCTS2, CCNA1, FMN1, NCEH1,
RSL24D1P8, KRT18P63, TOP2A, ZDHHC20, OR2B2, APBB2, NBL1, VCP, DSCAM, POC1A, GPR17, ZEB1, ZBTB18, LIMK1, QTGAL, RRAD, SH2D5, GALNT13, XKR6, EEF1A1P3, MMP10, MMP19, ADAM20, SIPA1L3, S100A6,
RHEBP2, CCND1, PLCE1, ZFP3, MAML2, ECM1, SPCS2P4, ZFP28, GLIPR1, EIF4A1P9, NPAS2, UCHL3, GTF2H3, RPS10P3, RPL23AP81, OSBPL8, EHD4, ZNF90, RAB36, SFT2D2, AK3P5, LAP3P2, SNX32, PPP1R18, TMIE,
CCNE2, KIF1C, OR2AG2, TNFAIP2, GRIK4, UACA, MAPK13, PARP1P1, CD2AP, SLC7A1, CST4, MARCHF4, HBEGF, NLRP10, H3C2, CLMP, CORO2B, MAP1LC3A, OR7E115P, HLA-E, CLCN4, NKAIN1, ARHGAP23, HLA-DRB1, MTATP6P16,
NIFKP6, EN2, GAPDHP46, KCNS2, TMA16P2, ITGB3, MRPL30P1, ECSCR, SPATA31F1, RCN1, FST, SCUBE3, BNIP3P17, HSP90AB2P, BTBD10, ZNF69, ANXA8L1, AKR1D1P1, CTBP2P2, UBE2SP2, NRK, SOAT1, H2AC13, ITGA3, PCOTH,
ZDHHC2, AOX3P, TBC1D12, ATG2A, ACTBP14, MYH9, ITGB4, CFL1P3, PPP1R14B, HSPD1P11, NIPA2P4, PCBP2P1, H2BW2, DDX18P5, EPDR1, NKX3-1, ISM1, WWC1, PHF19, LAIR2, ARL2-SNX15, OFD1P17, NMT2, CDKN2D, EBF4,
PXDN, PEAR1, E2F7, MATN2, EIF4A1P7, CPNE5, PHB1P12, HMGB1P3, PPM1F, TSPO, BICC1, SPMIP8, ATAD2, AMOTL1, CSKMT, GATA6, ASIP, HOXD1, ZNF826P, VSTM5, TUBA1C, DEF6, CNN2P4, TTLL11, KRT81,
MDFIC, PRR11, BMPR2, TOX2, IL36R, PPM1AP1, SMIM13, BATF, KIRREL1, PBX4, RORB, ZNF788P, ZNF418, SLC2A3P1, S100A5, UQCRFS1P1, SLC49A3, DYSF, PTPN14, DOCK2, GAPDHP73, NTAN1P2, HPSE, SLC24A5, UBE2U,
PRKD3, RPL5P11, NOS2P3, CDCA7L, ZKSCAN8P2, AP1S2, C1QL3, RPL23AP14, ZNF682, GCNT1, LGMNP1, RPSAP53, NUP205, NIPAL1, IRX1, TOR4A, KCNK7, H2AC4, KDR, ROR1, H2AC12, POGLUT3, KCNE5, SEPTIN14P12, MAP1B,
RPS6KA4, PUM3, ZNF460, FAM167A, CRTAM, MAEL, TFF2, RBPJP6, TAF1B, ANKRD13A, PCDHGB3, PMS2P11, CDC50CP, GPR15, PSG4, ACTG1P18, CKAP5, BNIP3P24, ZNF85, GDF5, ASPM, RASA3, MUC22, NPPB, SACS,
USP9X, MCFD2, TAS2R10, EPHX4, KRT18P60, RTL3, PAICSP3, NPM1P47, OAS2, LRRC26, CAPG, MIMS3P, UBE2SP1, AKT3, HSPA8, PLCB3, SLAMF7, TCF19, OASL, LAPTM5, TUBBP9, OR10A3, SLC25A5P1, CAMK1, HMGB1P8,
MICAL2, SLC25A32, ZNF402P, RAET1G, FAM91A1, SEPTIN11, INSYN2A, ISCA1P1, EEF1A1P28, C7orf57, MKI67, IL9RP2, TCEA1P2, RAPSN, PLCZ1, MTRNR2L1, ACOT6, DHFRP1, CSPG4P13, RPL7AP65, ZNF114, UBQLN4P1, SOST, TRIM6, VDAC2P3,
RRAGD, EIF5A2, SNAI2, RAD21L1, VSIG1, MRPL14, THBD, H2AC19, OR2H5P, RPL6P30, DDX10, ANXA2, ADGRF5P2, HMSD, CUL1P1, STAB2, OR9A3P, HSP90AA1, PXK, LNPK, RPS23P9, MED28P1, SLC2A6, C1DP1, FBXL13,
FMNL1, GPR62, BLTP3B, ILDR2, SEPTIN10P1, EEIG2, SAA2, LHB, PSG3, RAB9B, H2BC13, MTX1LP, VSTM2L, TMX2P1, LDHAP4, FOXA2, RBMS3, RAET1K, IFRD2, ANXA2P3, EVI5, EEF1A1P12, GAS2L1P1, H2BC4, PLEKHA2,
SH3RF3, H2BC18, CRK, ENPP1, RELB, SPATS2L, H2AC18, PDE7B, MGAT5B, EIF2S2P3, GHSR, NPY4R2, ANKRD36BP1, HLA-DMA, MAP3K3, RIN2, SETD7, AXL, ZNF354C, NPM1P6, ARHGAP20, TP53AIP1, CGAS, KRT18P31, CLDN2,
SYDE1, ADM, HOXD4, ARAP3, CIP2A, SLC25A52, SPDEF, SORCS3, KIAA1755, RPL9P5, KCNIP3, PLAAT3, AURKAP1, MTCL1, FRG1JP, TNFRSF1B, RBL1, H4C16, NUCKS1, IGFBP4, HSPE1-MOB4, CREB3L1, YWHAZP6, CSF2, NLGN1,
CTNNAL1, MED20, CHST4, DUSP7, HSD3B1, PALM2AKAP2, MED14, MAP9, EPHB2, ANXA8, PGAM4, SRP9P1, NAP1L1P3, H2AC20, LACC1, MTBP, BAD, DRP2, RPL5P29, MYH16, PPP2R3A, SOD3, IL15RA, ARHGEF18, RPL23AP64,
OR2W2P, EVA1A, ALMS1, RBMS2, EEF1A1P15, RPL7AP26, RAC2, SNX19P2, H4C3, SPECC1L-ADORA2A, GLIS3, STC1, SCG5, JPH2, CFAP58, PSMC1P9, DBX1, SHMT1P1, RPL23AP32, ARNT2, MMP14, PHYHD1, RPS3AP49, NUP98, H3C1,
PTN, BACE2, SRGAP2D, ZNF833P, LDHBP1, NDST3, TMEM95, ITGA6, P2RY2, ZNF415, RPL13AP20, RPL13AP3, ZNF844, CGB8, PFAS, ARMC8P1, SPINK4, TNPO1P1, ACO1, SHISA2, HIVEP3, PPIL1, AHR, RAB4B-EGLN2, MSLNL,
NOC3L, PLAAT5, HSPA8P8, SINHCAFP3, NUP155, IL32, GLO1, GAPDHP27, APCDD1L, PCGF6, LRTM3, SYT2, SETP7, CD68, TNFSF10, NODAL, KHDC1P1, TXNRD3, TLE1P1, IKBIP, APBB1IP, SLMAP, SNRPCP19, BORCS7-ASMT, ZNF718,
PSAT1P1, CKAP2, NAA15, MMP24, KPNA6, CRYBG3, CAMK4, SLC41A2, MAMDC2, RAMP1, KCTD9P5, ZNF438, MAPK14, LETM1P2, ARHGAP26, SPC24, H2AZ2, H2BC21, UPP1, DYNC1H1, SERPINH1P1, SARDH, TNPO1, PLXNA2, RPL5P24,
CENPU, PTPRE, OPTN, SCNN1D, RNF112, RUNX2, DUSP4, RBBP4P2, RAB23, RPSAP17, FLG, FANCE, EEF1A1P25, RPL12P29, PGBD1, PAQR5, RAF1P1, PTPRQ, ALG1L9P, KCNH1, NGF, FUT8, PTGES, BOLL, EVPL,
ANKRD28, NAP1L1P1, SEMA3E, RPL6P2, SKA3, EEF1A1P38, NUP188, H2BC3, RAB22A, H2BC17, DMBT1, CNN3, TCP1P1, EEF1B2P4, CST7, AAK1, FBXW10B, GUCA1B, HSP90AA4P, PLAT, NMBR, RNF8, PRPH2, PLAUR, IRF7,
RPSAP52, EEF1A1P42, BDNF, MEX3D, RPL23AP97, ATRNL1, RPSAP43, GLRA1, POLRMTP1, CST2, CCRL2, TRERF1, NLRP3P1, BNIP3P4, PLXNA4, B3GLCT, GTF3A, SYF2P2, GYG1P1, MRE11P1, AIM2, PRDX3P4, IQCJ-SCHIP1, ANTXR2, ZNF804A,
ZDHHC1, HMGB1P20, PCDHB12, SAA1, EEF1A1P21, HLA-W, AMOTL2, CDCA2, KRT34, RNLS, TMPPE, NFU1P1, FAT3, FLNA, SPATA31D5P, TXNRD1, PRTFDC1, PAFAH1B2, IQGAP3, SAR1AP3, HSPA8P5, HMGB1P37, ANAPC1P1, SLFN13, MMP3,
WSB2, OR7E22P, CKAP2L, HMGB1P5, CAV1, RPL7L1P8, SUSD3, RPL23AP69, COL4A2, ALCAM, GUSBP4, ARHGEF28, LRRC37A6P, UBR2, EEF1A1P26, NRSN1, GPR68, AP1M1, DENND2A, DNMBP, CTSW, MRPL35P3, HLA-K, SOCS3, MYO7B,
PCBP4, CEP164, HDAC9, SH3RF2, CLOCK, WDR47, IDI2, CAMK2N2, ISG15, CYCSP45, OR52I1, ZC3H12C, KIF4B, PLAAT1, AASS, KIF11, ZW10, ALS2CL, NBPF9, BARHL1, SCRN1, CGB7, KCTD12, ARMCX1, IFITM9P,
PAG1, ITPR3, RNF103-CHMP3, KNOP1P4, RPLP0P11, RNF224, SLC10A5P1, ACTL11P, TMED7-TICAM2, RAD23BP1, EDN1, CH25H, MTRNR2L4, KCTD4, RPL38P4, CANX, PKMP5, GAS2L1, VN1R48P, LGALS9C, UBE2S, TRBV5-8, SLFN12, ABCE1, EREG,
PANX1, NPM1P29, DHX8, TGFBR3L, F13A1, CCT5P2, SLC37A2, RPL5P8, TRIM63, ETV1, ABCF1, LIMA1, ACTN4, ARHGAP40, ZNF486, MOXD1, LPP, SPANXC, CD177, PXDC1, PSG7, ACTN4P1, TDRP, TMEM171, GJA3,
SETP17, MRC1, ATP6V1D, ZNF880, ZNF132, NACA3P, RASAL2, B3GALNT1, LY75-CD302, BTBD18, TNFRSF11A, UCN2, CLTC, RNF133, CHST3, ARHGAP42P5, IGKV1OR10-1, TMEM72, CAP2, RPL23AP6, BTC, ZC3H11B, SYNE3, MYL12B, DNAH2,
HYLS1, HNRNPABP1, PYGO1, IMPA1P1, RPS6P8, HLA-DPA1, S1PR1, UBE3C, PRELID1P1, MELK, ROPN1L, RABGEF1, ENTPD3, MTND2P16, PSMD10P1, PGAM5P1, ZNF763, ST13P10, ADAMTS15, ADAM19, ACTG1P13, GNA11, SAMD9L, ATL1, GDAP2,
COP1P1, TCP11, IPO8P1, RASGRF1, SLC2A12, IL6, ZNF491, GASK1A, NEK7, TSPYL5, FBLN7, ZNF488, LRRC15, BMAL2, PDE10A, SH3GL1P3, NNAT, RAPH1, HAUS2, PLLP, HMGA1, CAPN2, BUB3, EPSTI1, GTF2F2P1,
UPK3BP1, LINC00598, ROBO3, EPHA2, ZNF470, B3GALT5, METTL21C, RIMBP3C, RPS11P1, SPANXB1, GTF2F2, PAK2, CA13, PNMA8A, KRT80, KRT8P39

Gene list: MDAMB231
